Organism: Saccharomyces cerevisiae S288C
Source: Alliance of Genome Resources disease annotations
Evidence codes: IEA electronic annotation

Associated genes (1):
- RSO55 (Rso55p): implicated via orthology, IEA based on MTRFR (Hsa)

Disease: hereditary spastic paraplegia 55
A hereditary spastic paraplegia that has material basis in mutation in the C12ORF65 gene on chromosome 12q24.
Identifier: DOID:0110807
Synonyms: autosomal recessive spastic paraplegia 55; autosomal recessive spastic paraplegia type 55; SPG55
Parent terms: is a autosomal recessive disease; is a hereditary spastic paraplegia
